microRNA set: SIAH1
Species: Homo sapiens
Database: miEAA, miRTarBase mature

microRNAs (5):
- hsa-miR-107
- hsa-miR-135a-5p
- hsa-miR-424-5p
- hsa-miR-505-5p
- hsa-miR-944
